GO term: establishment of planar polarity
Species: Mus musculus
Database: Gene Ontology annotations
Description: Coordinated organization of groups of cells in the plane of an epithelium, such that they all orient to similar coordinates.
Identifier: GO:0001736
Parent terms: is a establishment of tissue polarity; part of morphogenesis of a polarized epithelium
Child terms with annotated genes: establishment of planar polarity of follicular epithelium (1); establishment of planar polarity of embryonic epithelium (5); establishment of body hair or bristle planar orientation (4); establishment of planar polarity involved in nephron morphogenesis (2); microtubule cytoskeleton organization involved in establishment of planar polarity (3); protein localization involved in establishment of planar polarity (1)
Aspect: biological process
Evidence codes: IBA biological aspect of ancestor; IC inferred by curator; IDA direct assay; IEA electronic annotation; IGI genetic interaction; IMP mutant phenotype; NAS non-traceable author statement

Genes annotated directly (20):
- Alms1 (ALMS1, centrosome and basal body associated): acts upstream of or within, IMP (occurs in organ of Corti) PMID:21071598
- Celsr1 (cadherin, EGF LAG seven-pass G-type receptor 1): involved in, IMP PMID:12842012
- Cplane1 (ciliogenesis and planar polarity effector 1): acts upstream of or within, IMP (occurs in fibroblast) PMID:25877302
- Dchs1 (dachsous cadherin related 1): acts upstream of or within, IC PMID:21303848
- Dlg3 (discs large MAGUK scaffold protein 3): acts upstream of or within, IMP (occurs in inner ear) PMID:21920314
- Exoc5 (exocyst complex component 5): acts upstream of or within positive effect, IMP (part of morphogenesis of a polarized epithelium; occurs in kidney) PMID:26040895
- Fat4 (FAT atypical cadherin 4): acts upstream of or within, IC PMID:21303848 | involved in, IEA
- Fuz (fuzzy planar cell polarity protein): involved in, IMP PMID:19767740; NAS PMID:27158779
- Fzd3 (frizzled class receptor 3): acts upstream of or within, IGI with Fzd6 PMID:16495441 | involved in, IEA
- Fzd6 (frizzled class receptor 6): acts upstream of or within, IGI with Fzd3 (occurs in organ of Corti) PMID:16495441 | involved in, IEA
- Grhl3 (grainyhead like transcription factor 3): acts upstream of or within, IGI with Vangl2 (occurs in organ of Corti) PMID:20643356
- Ift20 (intraflagellar transport 20): acts upstream of or within, IMP (occurs in cochlea) PMID:25605782
- Intu (inturned planar cell polarity protein): involved in, NAS PMID:27158779; IEA
- Ptk7 (PTK7 protein tyrosine kinase 7): acts upstream of or within, IMP (occurs in organ of Corti) PMID:20704721
- Rpgrip1l (Rpgrip1-like): acts upstream of or within, IMP (occurs in auditory hair cell) PMID:22927466
- Trp63 (transformation related protein 63): acts upstream of or within, IDA PMID:14729569
- Ttc8 (tetratricopeptide repeat domain 8): acts upstream of or within, IMP (occurs in cochlea) PMID:25605782; IMP (occurs in brain ventricle) PMID:25605782; IMP (occurs in macula of utricle) PMID:25605782
- Vangl2 (VANGL planar cell polarity 2): acts upstream of or within, IGI with Grhl3 (occurs in organ of Corti) PMID:20643356 | involved in, IMP PMID:12724779; IMP PMID:15637299; IBA
- Wdpcp (WD repeat containing planar cell polarity effector): involved in, NAS PMID:27158779
- Wnt5a (WNT family member 5A): acts upstream of or within, IMP (occurs in midbrain floor plate) PMID:18953410

Complexes and other annotated entities (1):
- CPLANE complex: involved in, NAS PMID:27158779

Further genes annotated to more specific terms (9):
Brsk1 Wdr1 Pafah1b1 Astn2 Erbb4 Wnt9b Brsk2 Foxf2 Cthrc1
